# organelle fusion

Organism: Rattus norvegicus
Source: Gene Ontology annotations
Aspect: biological process
Evidence codes: IBA biological aspect of ancestor; IEA electronic annotation; ISO sequence orthology

The creation of a single organelle from two or more organelles.

Genes annotated directly (6):
- Stx12 (syntaxin 12): involved in, IEA
- Stx4 (syntaxin 4): involved in, ISO
- Vps18 (VPS18 core subunit of CORVET and HOPS complexes): involved in, IBA
- Cyp26c1 (cytochrome P450, family 26, subfamily C, polypeptide 1): acts upstream of or within, ISO
- Stx7 (syntaxin 7): involved in, IEA
- Vps11 (VPS11 core subunit of CORVET and HOPS complexes): involved in, IBA

Further genes annotated to more specific terms (135):
Afg3l1 Afg3l2 Ankfy1 Arl8b Atl1 Atl2 Atl3 Atp13a2 Bak1 Bax Bcl2a1 Bet1 Bnip1 C2cd5 C9orf72 Cav2 Chchd3 Chmp3 Chp1 Cidea Cideb Cidec Cln3 Cltrn Diaph3
Dram1 Dysf Eea1 Epg5 Fundc1 Gdap1 Gnai3 Gosr1 Gosr2 Hid1 Kiaa0319l Ldah Lmx1b Mcl1 Mfn1 Mfn2 Miga1 Miga2 Mims1 Myh10 Myh9 Nkd2 Nme3 Oma1 Opa1
Parl Pikfyve Pip4k2a Pip4k2b Pla2g5 Pld6 Plekhm1 Pnpla2 Prrt2 Rab14 Rab20 Rab2a Rab34 Rab39a Rab4b Rab7a Rab7b Rab8a Rcc1l Rubcnl Rufy1 Rufy4 Samd9 Samd9l Sec22b
Sirt3 Snap23 Snap25 Snap29 Snap47 Snapin Snca Sox30 Spg11 Stoml2 Stx11 Stx17 Stx1a Stx1b Stx2 Stx3 Stx5 Stx6 Stx8 Stxbp1 Stxbp2 Stxbp6 Syde1 Syt1 Syt11
Syt4 Syt7 Tgfbrap1 Thg1l Tlk1 Tmem175 Tom1 Tprg1l Trabd Trarg1 Unc13a Uso1 Usp30 Uvrag Vamp1 Vamp2 Vamp3 Vamp4 Vamp7 Vamp8 Vamp9 Vav3 Vcpip1 Vps16 Vps33a
Vps39 Vps41 Vps4a Vps8 Vti1a Vti1b Yipf4 Yipf5 Yipf7 Ykt6

Identifier: GO:0048284
Parent terms: is a organelle organization
Child terms with annotated genes: mitochondrial fusion (26); synaptic vesicle to endosome fusion (5); organelle membrane fusion (108); vacuole fusion (3); lipid droplet fusion (5)
